# secondary active sulfate transmembrane transporter activity

Organism: Homo sapiens
Source: Gene Ontology annotations
Aspect: molecular function
Evidence codes: IDA direct assay; IEA electronic annotation

Enables the secondary active transfer of sulfate from one side of a membrane to the other. Secondary active transport is the transfer of a solute across a membrane, up its concentration gradient. The transporter binds the solute and undergoes a series of conformational changes. Transport works equally well in either direction and is driven by a chemiosmotic source of energy. Secondary active transporters include symporters and antiporters.

Genes annotated directly (1):
- UCP2 (uncoupling protein 2): enables, IDA PMID:24395786

Genes annotated directly: enables, IEA (8):
- SLC13A1 (solute carrier family 13 member 1)
- SLC26A1 (solute carrier family 26 member 1)
- SLC26A11 (solute carrier family 26 member 11)
- SLC26A2 (solute carrier family 26 member 2)
- SLC26A3 (solute carrier family 26 member 3)
- SLC26A4 (solute carrier family 26 member 4)
- SLC26A5 (solute carrier family 26 member 5)
- SLC26A6 (solute carrier family 26 member 6)

Further genes annotated to more specific terms (2):
- SLC13A4 (solute carrier family 13 member 4)
- SLC26A8 (solute carrier family 26 member 8)

Identifier: GO:0008271
Synonyms: secondary active sulphate transmembrane transporter activity; sulphate porter activity
Parent terms: is a sulfate transmembrane transporter activity; is a secondary active transmembrane transporter activity
Child terms with annotated genes: sulfate:proton symporter activity (1); sodium:sulfate symporter activity (2); sulfate:bicarbonate antiporter activity (2); sulfate:chloride antiporter activity (1)
